# entry into host

Organism: Homo sapiens
Source: Harmonizome dataset GO Biological Process Annotations 2015
Set type: biological process

Penetration by an organism into the body, tissues, or cells of the host organism. The host is defined as the larger of the organisms involved in a symbiotic interaction. (Gene Ontology, GO_0044409)

Genes (49):
- WWP2 (WW domain containing E3 ubiquitin protein ligase 2)
- SIVA1 (SIVA1 apoptosis inducing factor)
- HAVCR1 (hepatitis A virus cellular receptor 1)
- CD4 (CD4 molecule)
- ITGB7 (integrin subunit beta 7)
- DYNLT1 (dynein light chain Tctex-type 1)
- VPS18 (VPS18 core subunit of CORVET and HOPS complexes)
- HYAL2 (hyaluronidase 2)
- CCR5 (C-C motif chemokine receptor 5)
- XPR1 (xenotropic and polytropic retrovirus receptor 1)
- ITCH (itchy E3 ubiquitin protein ligase)
- GAS6 (growth arrest specific 6)
- AXL (AXL receptor tyrosine kinase)
- SLC52A2 (solute carrier family 52 member 2)
- SLC20A2 (solute carrier family 20 member 2)
- DPP4 (dipeptidyl peptidase 4)
- CD81 (CD81 molecule)
- ITGB6 (integrin subunit beta 6)
- PVR (PVR cell adhesion molecule)
- CLEC5A (C-type lectin domain containing 5A)
- DAG1 (dystroglycan 1)
- CXCR4 (C-X-C motif chemokine receptor 4)
- GYPA (glycophorin A (MNS blood group))
- VPS16 (VPS16 core subunit of CORVET and HOPS complexes)
- WWP1 (WW domain containing E3 ubiquitin protein ligase 1)
- ICAM1 (intercellular adhesion molecule 1)
- KPNA3 (karyopherin subunit alpha 3)
- ANPEP (alanyl aminopeptidase, membrane)
- CLEC4M (C-type lectin domain family 4 member M)
- SLC1A5 (solute carrier family 1 member 5)
- ITGA2 (integrin subunit alpha 2)
- NUP153 (nucleoporin 153)
- NPC1 (NPC intracellular cholesterol transporter 1)
- CD55 (CD55 molecule (Cromer blood group))
- PPIA (peptidylprolyl isomerase A)
- NECTIN1 (nectin cell adhesion molecule 1)
- SERPINB3 (serpin family B member 3)
- CXADR (CXADR cell adhesion molecule)
- TNFRSF14 (TNF receptor superfamily member 14)
- EPS15 (epidermal growth factor receptor pathway substrate 15)
- ITGAV (integrin subunit alpha V)
- VAMP8 (vesicle associated membrane protein 8)
- ITGB1 (integrin subunit beta 1)
- ACE2 (angiotensin converting enzyme 2)
- UVRAG (UV radiation resistance associated)
- ZNF639 (zinc finger protein 639)
- SLC52A1 (solute carrier family 52 member 1)
- ITGB3 (integrin subunit beta 3)
- GRK2 (G protein-coupled receptor kinase 2)

Link: http://amigo.geneontology.org/amigo/term/GO:0044409
